Organism: Rattus norvegicus
Source: Rat Genome Database disease ontology annotations
Evidence codes: ISO sequence orthology

Genes annotated directly (1):
- Fastkd1 (FAST kinase domains 1): ISO from ClinVar

Disease: Glaucoma 1, Open Angle, B
Identifier: DOID:9003605
Synonyms: GLC1B
Parent terms: is a primary open angle glaucoma
